Organism: Drosophila melanogaster
Source: FlyEnrichr library GO Biological Process GeneRIF
Set type: genes linked to the term through PubMed papers that mention both

Genes (12):
- dpp (decapentaplegic)
- betaTub97EF (beta-Tubulin at 97EF)
- Jarid2 (Jumonji, AT rich interactive domain 2)
- sli (slit)
- Atg9 (Autophagy-related 9)
- Pngl (PNGase-like)
- Ire1 (Inositol-requiring enzyme-1)
- Atg16 (Autophagy-related 16)
- fkh (fork head)
- robo1 (roundabout 1)
- mTor (mechanistic Target of rapamycin)
- Xbp1 (X box binding protein-1)

Gene list: digestive tract development (GO:0048565)
